GO term: methionine adenosyltransferase activity
Species: Sus scrofa
Database: Gene Ontology annotations
Description: Catalysis of the reaction: ATP + L-methionine + H2O = phosphate + diphosphate + S-adenosyl-L-methionine.
Identifier: GO:0004478
Parent terms: is a transferase activity, transferring alkyl or aryl (other than methyl) groups
Aspect: molecular function
Evidence codes: IBA biological aspect of ancestor; IEA electronic annotation

Genes annotated directly (2):
- MAT1A (methionine adenosyltransferase 1A): enables, IEA; IBA
- MAT2A (methionine adenosyltransferase 2A): enables, IEA
